Organism: Homo sapiens
Source: Harmonizome dataset GO Cellular Component Annotations 2015
Set type: cellular component

Genes (11):
- EPS8 (EGFR pathway substrate 8, signaling adaptor)
- GRIN1 (glutamate ionotropic receptor NMDA type subunit 1)
- GRIN2A (glutamate ionotropic receptor NMDA type subunit 2A)
- GRIN2B (glutamate ionotropic receptor NMDA type subunit 2B)
- GRIN2C (glutamate ionotropic receptor NMDA type subunit 2C)
- GRIN2D (glutamate ionotropic receptor NMDA type subunit 2D)
- GRIN3A (glutamate ionotropic receptor NMDA type subunit 3A)
- GRIN3B (glutamate ionotropic receptor NMDA type subunit 3B)
- NLGN1 (neuroligin 1)
- PTK2B (protein tyrosine kinase 2 beta)
- SHANK1 (SH3 and multiple ankyrin repeat domains 1)

Gene list: n-methyl-d-aspartate selective glutamate receptor complex
An assembly of four or five subunits which form a structure with an extracellular N-terminus and a large loop that together form the ligand binding domain. The C-terminus is intracellular. The ionotropic glutamate receptor complex itself acts as a ligand gated ion channel; on binding glutamate, charged ions pass through a channel in the center of the receptor complex. NMDA receptors are composed of assemblies of NR1 subunits (Figure 3) and NR2 subunits, which can be one of four separate gene products (NR2A-D). Expression of both subunits are required to form functional channels. The glutamate binding domain is formed at the junction of NR1 and NR2 subunits. NMDA receptors are permeable to calcium ions as well as being permeable to other ions. Thus NMDA receptor activation leads to a calcium influx into the post-synaptic cells, a signal thought to be crucial for the induction of NMDA-receptor dependent LTP and LTD. (Gene Ontology, GO_0017146)
Link: http://amigo.geneontology.org/amigo/term/GO:0017146
